Organism: Homo sapiens
Source: DGIdb

Targets (4):
- BRAF (B-Raf proto-oncogene, serine/threonine kinase): JAX-CKB
- FLT3 (fms related receptor tyrosine kinase 3): JAX-CKB
- MAPK1 (mitogen-activated protein kinase 1): inhibitor; GuideToPharmacology
- NRAS (NRAS proto-oncogene, GTPase): JAX-CKB

Compound: ASTX029
